Synthesis, secretion, and deacylation of Ghrelin
Homo sapiens, Harmonizome dataset Reactome Pathways

Link: http://www.reactome.org/PathwayBrowser/#/R-HSA-422085
Set type: pathway
Association: protein-pathway associations from curated pathways
Measurement: association by literature curation

Genes (17):
- ACHE (acetylcholinesterase (Yt blood group))
- BCHE (butyrylcholinesterase)
- GCG (glucagon)
- GH1 (growth hormone 1)
- GHRL (ghrelin and obestatin prepropeptide)
- IGF1 (insulin like growth factor 1)
- INS (insulin)
- KLF4 (KLF transcription factor 4)
- LEP (leptin)
- MBOAT4 (membrane bound ghrelin O-acyltransferase MBOAT4)
- PCSK1 (proprotein convertase subtilisin/kexin type 1)
- PLA2G7 (phospholipase A2 group VII)
- SEC11A (SEC11 homolog A, signal peptidase complex subunit)
- SEC11C (SEC11 homolog C, signal peptidase complex subunit)
- SPCS1 (signal peptidase complex subunit 1)
- SPCS2 (signal peptidase complex subunit 2)
- SPCS3 (signal peptidase complex subunit 3)
